Organism: Homo sapiens
Source: Enrichr library Rummagene signatures
Set type: gene sets mined from supplementary tables of open-access papers
Resource: https://rummagene.com/

Labelled up (190):
GRPR EPHB1 PTCHD4 SCG5 ZNF185 TRIM38 LARGE1 KIF5A VANGL2 PTGER4 LUM SLC38A1 NETO1 SLC7A7 NETO2 ANKRD9 PAX8 OR2W3 BTN2A2 FOLR2 POU2F2 SLITRK5 ACSS3 LMCD1 F11R
MYO1D ZNF518A SERINC2 DKK2 PLXNA2 ARL4C CDH13 CBR1 SUGCT LRRC3 TFAP2C COL11A1 LPXN IL1RAPL1 LFNG ABLIM3 RUNX2 NFKBIE ITGB8 ZNF735 CYP2S1 MAP3K9 ROBO3 MMP9 CBS
IL17RE ZSWIM4 TMEM40 DSC3 ELMO1 ARVCF PCDHB5 BST2 CORO7 INKA2 HAPLN1 ICAM5 AFAP1L1 RASSF7 NTM ODAD2 DUSP10 ANXA3 ABI3 CNIH3 ABTB1 PTPRN PDGFA CYRIA OSBPL3
ASB5 CCND2 BTN2A3P TINAGL1 ST6GALNAC5 DTX4 UNC13A IGFN1 RRAD ARHGDIB ALPK2 TEK BTN2A1 TRIM55 IRAK1 ARHGAP22 ARHGAP30 ARSI ADGRL4 ZNF608 KISS1 NCAM1 L1CAM ITGB3 ITPR3
MAML3 IRF1 ADTRP DSG2 TRIML2 STOM DYSF FGF1 F3 NRGN SLC37A2 NCAM2 FUCA1 SYT11 MTSS1 DOCK4 ST6GAL1 SORT1 VGF PITX1 SERPINA9 ZNF486 STMN2 ALOX5AP MYRF
APOE C1QTNF1 BMF GDPD5 COBLL1 NEGR1 ZNF679 SP140L BAIAP2L1 ANKHD1 SP140 ADRB2 TMEM255B FOLR3 TRPV2 MME TIE1 ANKHD1-EIF4EBP3 ZNF506 EPS8L2 ANKRD1 SERPINB7 KRT7 PPP1R13L MARCHF9
BIRC3 ZIC2 STMN3 S100A6 ECSCR PLXNA4 SIGLEC15 IL1B ITGA6 G0S2 RGS5 FIGN MAMDC2 STYK1 MMD PPFIA3 ZNF722 CLSTN2 GDF6 PTPRR DTX3 TGFB2 GCNT2 GDNF LAMB3
PLCB4 CD40 TRIM58 IL1A LIN28B ROBO4 MAP3K7CL STX3 GDF15 GPR4 OGFRL1 MXRA8 PIGZ NES GNGT2

Set: PMC4746611-cr20164x8.xlsx-Late passage-UP regulated-Supplementary Information Table S2 Up- And Downregulated Genes In SIRT6 hMSCs Relative To WT hMSCs Late Passage
Study: PMC4746611
